# mir138

Organism: Homo sapiens
Source: Harmonizome dataset GeneRIF Biological Term Annotations
Set type: biological term
Association: gene-biological term associations from literature-supported statements describing functions of genes
Measurement: association by literature curation

Genes (19):
MIR138-2, LYPLA1, CCND3, EID1, RHOC, ROCK2, EZH2, PDGFB, GATA1, MIR138-1, TP63, TERT, PDPK1, VIM, TWIST2, S100A1, GNAI2, SOX4, HIF1A
